Organism: Mus musculus
Source: MSigDB 2026.2.Mm, Mammalian Phenotype Ontology

Members (21):
4930447C04Rik, Brip1, Exo1, Trip13, Prdm9, Brme1, Tex19.1, Tex12, Meiosin, Mlh1, Ube2b, Hormad1, Tcfl5, Spdya, Ccnb1ip1, Shoc1, Ankrd31, Hormad2, Hfm1, Zcwpw1, Mir202

Gene set: MP_ABNORMAL_CHIASMATA_FORMATION
atypical contact between nonsister chromatids of homologous chromosomes during meiosis I, precluding formation of the expected number of cross-shaped configurations representing recombination events
Exact source: MP:0008966
